Organism: Homo sapiens
Source: HumanCyc, ConsensusPathDB

Genes (12):
ACADSB ACAT1 ACAT2 BCAT1 BCAT2 BCKDHA BCKDHB DBT DLD ECHS1 HADHA HSD17B10

Pathway: isoleucine degradation
